TG(18:1(9Z)/22:5(4Z,7Z,10Z,13Z,16Z)/18:4(6Z,9Z,12Z,15Z))
Homo sapiens, Harmonizome dataset HMDB Metabolites of Enzymes

Link: http://www.hmdb.ca/metabolites/HMDB50155
Set type: metabolite
Association: protein-metabolite associations by manual literature curation
Measurement: association by literature curation

Genes (34):
PNLIP, P4HB, APOC3, MGLL, CPT1B, CEL, APOE, MOGAT2, CPT2, LIPF, DGAT1, CES1, APOB, PNPLA4, MTTP, APOA4, DGAT2, APOA5, MOGAT1, LIPA, LIPC, PNPLA3, CD36, MOGAT3, PLB1,
CETP, LIPE, PNLIPRP2, LPL, PNLIPRP1, CPT1A, SLC27A1, APOA1, LIPG
